# AAAGAAU

Organism: Mus musculus
Source: miEAA, miRBase Seed family mature

microRNAs (1):
- mmu-miR-186-5p
